# SHANK3

Organism: Homo sapiens
Source: miEAA, NPInter mature

microRNAs (18):
hsa-miR-1255a, hsa-miR-1255b-5p, hsa-miR-1269a, hsa-miR-128-3p, hsa-miR-134-5p, hsa-miR-138-2-3p, hsa-miR-27a-3p, hsa-miR-27b-3p, hsa-miR-3118, hsa-miR-3169, hsa-miR-345-5p, hsa-miR-378a-3p, hsa-miR-378b, hsa-miR-378c, hsa-miR-422a, hsa-miR-574-3p, hsa-miR-619-3p, hsa-miR-631
